Organism: Homo sapiens
Source: Probes & Drugs

Targets (5):
- ALDH1A1 (aldehyde dehydrogenase 1 family member A1): biochemical pActivity 6.15
- AMPC: biochemical pActivity 4.75
- FBXO3 (F-box protein 3): biochemical pActivity 4.7
- HPGD (15-hydroxyprostaglandin dehydrogenase): biochemical pActivity 4.5
- L3MBTL1 (L3MBTL histone methyl-lysine binding protein 1): biochemical pActivity 5.2

Compound: PD230332
